H3K9ac_Breast Myoepithelial Cells (part 2 of 2)
Homo sapiens, Harmonizome dataset Roadmap Epigenomics Histone Modification Site Profiles

Set type: histone modification site profile
Association: gene-histone modification site profile associations by modification of histone near gene in cell or tissue
Measurement: histone DNA-binding by ChIP-seq

Genes, continued:
FBXO17, GDPGP1, ACVRL1, PTGFR, CR1, RBKS, GDF6, HDHD5-AS1, GSTM1, ZNF529, IRAG1-AS1, NSMCE1, AP3S1, SBDS, CFTR, UBR7, SLCO2A1, TTC27, ATP6V1H, ZNF234, TPTEP1, CLVS2, MIR19A, CEP63, WNT3A,
HOXC13, KCND3, CYP4X1, AAMDC, LRRC75B, DDX49, SPPL2B, LMAN2L, TM9SF3, SPATA6, TARS2, AATF, ZNF721, MARCHF3, PLPPR4, MMEL1, AKAP7, MTX3, REM1, LOC100289230, SLC5A3, PRKRIP1, MIDEAS, ABTB2, ORAI2,
CCDC83, MIR4466, DNER, POM121C, CYB5D1, GINS3, DNAH14, SIDT1, MRPS12, ZNF804A, ERC1, SMG7, RITA1, SNX24, PAN3-AS1, GGPS1, MLLT3, ADNP, SYPL2, KRT10-AS1, POLR1C, ZNF780B, ACVR1C, PPARG, ZNF497,
ZNF224, PPIA, SNRPD2, SLC25A24, ABRAXAS1, CDC42EP1, PATZ1, RAB22A, CHST6, RNF135, RFX1, SLC15A2, ELMOD1, TDRKH, SPAG5, NSA2, ZNF461, TOX4, TMPO, COL23A1, CLCC1, COX6C, MTUS1, DUS2, UBE2D3,
CDK8, SRPK2, TBC1D22B, NEIL3, TFPI2, CA8, ADPRH, MMD2, QTMAN, RFX3, PLEKHG3, MIR141, ZNF232, AFG3L2, ANAPC10, ABHD10, ATP13A4, GTSE1-DT, HELZ, SPICE1, RNF34, ZNF426, TUBGCP5, CENPE, CFDP1,
GDPD5, DHCR7, NTHL1, AGMAT, DUT, PRC1, MMUT, MEF2A, SPOUT1, GLIPR1L2, CBX2, IL15, GOLPH3L, GTF3C5, TRMT11, ARHGEF6, MKI67, HERC6, SNAP91, TOM1L2, STRADB, ERBIN, PIGG, ZNF484, HGF,
ZNF174, C12orf60, SLC66A1LP, LINC02875, GBX1, SREBF1, ITGB8, SKAP2, ADGRD1, HSDL1, HPRT1, SUSD4, BMF, FBXL18, TWSG1, MIR4526, CLPTM1L, TTC38, ANKRD26, PALD1, BBOF1, RADX, UTP20, KLHDC10, FTO,
MAGEH1, CCNA1, PAQR3, TRIM44, HAAO, RSPH4A, TMEM39B, GOLM2, RCBTB1, ZDHHC7, SYNRG, CALML3, MATR3, MIR497HG, GIT1, LRFN4, CWC25, GEMIN6, STK32B, LKAAEAR1, PTGES2, PF4, B3GNT7, APBA1, CPVL,
ANGPTL2, SH2D1A, IRAK3, LSM10, WDR45, ZNF506, ACTR1B, ZNF250, TSLIG3A, PRDM2, RUFY1, ZNF611, POU6F1, LRRC20, LOC644656, DARS2, EMC2, PLCD4, GBA1LP, GFM2, KLHL22, METTL27, KCNAB2, HELZ2, SNORA57,
CCDC102B, CACNA1S, RAP1GDS1, CCDC167, ZNF664-RFLNA, CDKN2AIP, TNFRSF19, MTFR2, SLC25A6, GTF2IRD1, STX8, GPR75-ASB3, CDC123, DYNC2H1, PIGY, NUB1, PPP4R4, PPP1R42, CIMAP2, SOWAHD, CCNQ, MIR484, SON, SPRYD3, PGM2,
GNS, ING2, DCTN1, ZNF204P, SCAMP1, MAP4, SLC4A8, SLC48A1, NEK5, MRPS35, SLC27A2, TCF12, SMARCAL1, ZNF23, EPHX2, URB1, NEMF, CGRRF1, FAM66B, ZYG11B, ATF6, SIRT2, SRRD, ZDHHC15, LATS2,
ZNF273, MRPL58, CAP1, VAPB, DISC1, SNORA14B, C5orf24, MTREX, ANXA4, SNAP25, LOC100652768, FAM171A1, UIMC1, BAX, KIRREL3, ANXA7, NOAZFP, TMEM53, FBXO4, CTRB1, SCN9A, PITHD1, WASHC2A, ACVR1, CLIP2,
KIF14, POLR3F, LRRC42, YME1L1, GLOD4, KMO, LOC100287015, STRADA, ZNF337, ZNF614, TEKT4P2, PLCXD2, IL17B, PDK4, TMCC2, UBN2, ELF3, SUPT7L, G6PD, MELK, MAP3K4, ZNF528, LPP-AS2, ATOX1, FAT4,
UGGT2, CAMSAP1, GPR37L1, APAF1, RFNG, TRAF2, DTX3L, PARP9, LHFPL1, LPP, INTS7, RPL7A, COX20, SHQ1, PRPF31, TECPR1, SEC22B, FLVCR1-DT, SH3GL2, CLSTN3, SLC16A8, GNA15, HMGB2, LPCAT4, UBE2V2,
SAP130, FIGNL1, FRAS1, MAP3K10, SLC25A15, ITGB7, KIAA0319, CHCHD5, SLC6A1, SRD5A3, ZNF664, BBS1, RAB3GAP2, IQCC, FAM111B, ZSCAN16, ZBTB47, ANKDD1A, STAT3, CEP83, CARINH, SIX3, MTIF3, IL10RA, H1-10,
SNRNP40, EFNA4, CRYBB1, CENPQ, SLX9, ZDHHC8BP, SUPT3H, ICAM2, CTBS, DDX6, FBH1, NDP, ASH1L, CRYL1, CADM4, HDX, TMEM129, TSPAN15, ZBTB40, AP5S1, S100A6, YY1, POLR3K, ABTB1, MTERF4,
DCXR, CELF1, CYTL1, TRIM63, TSHZ3, KLHL35, DRC1, ZDHHC11, RETSAT, ST6GAL2, ARMCX2, SEPTIN11, LRRC14, ZNF565, SWSAP1, NDOR1, LINC00652, BTBD6, ZMYM1, BEX5, TRABD, VWA8, IDH2, MESTIT1, PEX11A,
SENP6, FIBIN, ZNF398, SEC24B, AHCYL1, USP32, EMX2OS, STAB1, RNF180, AFG2A, SYNGR1, CENPU, SLC25A46, TRAM2, PPFIA3, ARAF, ZNF589, LOC285074, CYB5B, ERLIN1, CAMLG, ATP5ME, RGS4, PRICKLE1, LY6S-AS1,
GNMT, PSMC3, PDE4B, SETD5, RFX7, ALDH1B1, SGK1, ZNF875, COMMD3-BMI1, GTF2H3, M6PR, VBP1, WHAMMP3, TMEM234, ZNF252P, CCDC97, SULF1, GFPT1, TCEANC, SLC25A39, AGTPBP1, BAIAP2L2, P2RY1, ZFYVE9, DNAH10,
RNU6ATAC, GABRG1, ISOC2, HACD2, CXXC4, MTMR12, MED30, SMUG1, TRAPPC2, DDI2, NELFCD, CTDSPL, LOC100129931, FAM131B, CIMIP2C, OSBPL5, ZNF268, NCAPG2, POMK, VPS26A, HECTD4, TAF4, TBCEL, ATP5MC1, SPIN1,
RNU4ATAC, RAB6B, ZBTB8B, ZNF843, SNX10, ZNF266, CDC14A, MIR210HG, ZBTB49, VAV2, NIN, TMTC4, NUP62CL, DISP1, GLB1L3, HUWE1, MFSD2B, MYO18A, CCNE1, HSCB, MED20, SLC7A11, DIDO1, CPT1C, SNTB1,
THAP2, PAK1IP1, RFX6, USP4, MIR92B, BTN2A2, DEGS1, PDPN, ARHGEF3, RNF213, MVB12A, EMG1, CASC2, SNORD49A, WBP2, REEP6, DNAH6, PRKAR1B, SFSWAP, ZNF83, SPMIP4, PAK6-AS1, NQO2, ZEB1, RAB39A,
LMNTD1, ZNF717, HMCES, SEC23B, PELI2, FAM24B, HAUS5, UBAC1, TRIM36, ZNF821, TEC, ZNF205, PYROXD1, SYN2, CXXC5, GABPB1-IT1, SLC7A3, BEX2, MCUB, PMS2, TMEM18, GRPEL2, OSBPL1A, METTL16, TRERF1,
METAP1, PAPOLA, PPP6C, ZNF706, RTN4R, SGF29, RPL39L, LETMD1, CLPSL2, ZNF561, COP1, SLIT3, GPBP1L1, BBS5, RUVBL1, MIR4314, SLC35E1, PIMREG, PLA2G6, ISM2, HOXC9, DYNLT1, SCP2, DNAJC18, NR1D2,
NID1, NAALAD2, FAM201A, LOC100289495, SNORD29, CIMAP3, SNORA62, SCMH1, TUBE1, ZNF557, CCDC85C, POLR2D, TDRD5, SCAF8, TIGD6, EBF1, TAB2, ELMOD2, LOC100505715, DDX50, MYH2, SLC30A1, C18orf54, MX1, ABRACL,
WFDC3, OAS3, PLK4, SLC30A9, PLK1, CWC27, ZNF527, NOP2, WIF1, LRRK1, ZNF623, GGT7, ZNF189, NIM1K, POLR1D, UNC5B, SMARCA1, TMEM59, GINS4, INTS12, BRIX1, CAPNS1, TTC28, SERP2, SH3BGR,
MIR4453, HERC3, PGCKA1, ERAP1, TVP23C, EIF3I, SAXO6, PCNP, ZNF33B, MNS1, PM20D2, ARHGEF28, NUDT18, CHN2, CFAP20DC, DMXL2, TIRAP, NRBP1, YTHDF3, COX6A1, PPFIBP2, BLTP3B, ANKRD44, CRYZ, GATAD2A,
CPQ, ZNF441, ZBTB7C, KANK1, NRXN1, TCN2, NKRF, POLI, TMEM185A, MLLT10, RERG, PRKAB2, FAM131C, PSMD2, TPR, AGK, PARP4, CACNA2D1, TRAPPC2L, SGTB, ARRB2, STIP1, ANKHD1-EIF4EBP3, BAG4, SLAIN1,
TMEM221, VPS37A, TMEM176A, UBXN11, ACTR3, PDIA5, ABLIM2, CRACR2A, DUSP12, HYDIN, HMGN4, ABCA5, RFC4, GTF2A2, NAP1L2, RAB2B, DDX11L2, DMTN, VTA1, MTARC2, VAMP1, KRTAP10-6, GXYLT2, MYL6B, TBC1D16,
KMT5B, DIPK1A, MAU2, DLGAP5, FKBPL, SGMS1, SSH1, MTCH2, TRMT61A, ZSCAN31, KBTBD7, SERHL2, ANKRD16, FOXJ1, GORASP1, AASDHPPT, BTN3A3, HSD3B7, KBTBD3, FRMPD1, HSPB2, PTPN9, ZMYND12, FUNDC1, FNDC3A,
DTNB, PAPSS1, LRRC47, AFF2, LLGL1, PLCL1, SLX4, MGC16275, POPDC2, COMMD8, NAA25, SNORD33, SMPD1, JHY, RIN3, PPP4R3B, GLRX3, SLC20A2, ZNF8, DSCC1, POU3F2, NEGR1, GAS2, PREX2, STX11,
NME1-NME2, CCDC69, OGDH, SYT2, PUS1, IFT52, CASP3, PCDHAC2, PAN3, CIBAR1, ST3GAL1, PDCD11, STAT2, FGF8, ETFRF1, MAP3K3, RPL22L1, DCTN6, CIDECP1, NDUFB9, PKD2L2, SLC34A2, KMT5A, IL3RA, GBP4,
COL5A2, SPG11, PEBP1, TIMM29, TOM1L1, LOC100270804, PSRC1, ZNF710, CALM1, OAZ3, CCDC38, NOC3L, NEIL2, MCU, LYAR, ZNF575, PRKG1, SBK1, TIMM9, CAB39L, ELOC, PSTK, SLC9A7P1, STAT4, CACNA1D,
RGS7, MED11, STEAP1, DEF8, OASL, BCAN, FAAP20, FAM149B1, CCDC43, FAM234B, RARG, SACS, CLHC1, PMS2P5, ZNF230, STRN, ZNF440, CTTNBP2, CYB5R2, SCD5, C1orf21, FBXL4, S1PR5, SLC25A19, C3,
TMEM116, USPL1, DAB2, HSBP1L1, MIA2, TSLIG3C, ZNF140, CPSF3, LOC646762, DNAAF9, RAB12, GNB1, GSTO2, PRKAA1, PLA2G5, SPECC1L, LRP2, MFN1, ZNF112, DDX51, TDP2, PPP1R13B, OAS2, SLC35F1, TRPV6,
EXOC4, GFUS, SLC44A2, UQCR11, RBM22, ZNF281, HAR1B, ZCCHC14, SNORA71C, COX5A, LOC100131655, CDK19, ANKRD18B, MGMT, IK, ADSS1, MIR212, ATP6V1F, FGF5, GTF2H2C_2, KIAA1614, NAA40, TLK2, DPH3, ZCCHC9,
LINC00426, FUT4, PHC1, C9orf40, CHD6, RHPN1, ETFA, HSPA6, MICOS10-NBL1, EFCAB6, ST3GAL5, CRCP, RPL23AP53, CLBA1, NIPAL1, ARHGAP23, DRC2, SLC35D3, CETN3, SSPN, IQUB, ARHGEF10, PCYT1A, POLE4, ATF7IP2,
CIAO2A, PAG1, LOC283856, NDUFS3, RPUSD4, HCFC2, ZNF583, MPND, SNORD26, SPATA32, FAM156A, TSPAN19, DIS3L2, ZFAND2B, ZNF229, MAK16, GNPDA1, KCTD6, NDUFS5, TBC1D20, ZFP3, ADRA2A, PSMD4, SDF2, FASTKD2,
SLC9D1, PRPS2, MLKL, H2BC10, PGAM5, RHBDD2, FAR1, SLC16A9, BCDIN3D, ANKRD6, BAG2, KLHL5, LRCH3, ACTR2, DCDC1, MBTPS1, PTTG1, PGBD1, DCBLD1, TMEM37, PARP14, LRBA, LOC728613, GUSBP5, RAB15,
PIGH, BARD1, H2BC8, AFG1L, TMEM273, HDGFL3, ALG5, DCHS1, ADAMTSL5, NT5C3A, FANCA, MGAT4A, IRAK1, COMMD7, PMS2P1, FRMD4B, ARSA, TTPAL, TMEM141, GGH, SASH1, TEFM, TMEM106C, BBS12, WASF3,
HECTD1, EIF5B, LIMA1, NIPSNAP1, NPY4R, ENPEP, NUDT13, RUSF1, NKAIN2, CTDSPL2, WFIKKN1, MAX, TMEM121B, MIR650, NUDT6, PLPP4, KLK14, TUBB4B, SNU13, ST20-MTHFS, VPS35L, HELLS, SLITRK5, PARP2, RRM2B,
KPNA4, FAM161A, CCS, NEURL1B, DNAJA1, LOC100132356, TMEM150C, SLC16A1, CILP2, DAGLA, SLC19A1, OTUD6B, TRAPPC3L, ST7-AS1, MYO9B, LOC100507634, TGM2, SENP2, FCGRT, DOCK1, WSB2, KIF3C, DYNC1I1, C6orf118, MFSD1,
COPS4, DCTPP1, DBT, TMEM9B, ZNF324B, ZNF510, KRT8, NUP153, MRGPRE, PXYLP1, WDR31, TNFSF9, GABRR3, ABHD11, OGG1, APPL2, NDUFS4, INTS13, HDAC6, RAB3IP, MIXL1, ZC3H15, WDSUB1, ERCC1, CYP2J2,
SVIP, LRRC1, ADK, ITGB3BP, RIMKLB, PDGFRB, NECAB1, POLD4, JOSD2, ITSN1, EXOSC3, PATL1, CCNO, SKA1, HOMEZ, BRF1, LINC01547, APPL1, MAGEE1, PISD, OCA2, DPP7, DCAF6, ALG12, WDR55,
ACAP2, CDC42BPB, PQBP1, ZNF324, E2F5, ARID3A, NOC4L, C1orf220, DYNC2I2, ZHX2, ARHGAP12, SPATA4, MGC72080, NES, SLC30A6, PRXL2C, SLFN12L, ZBTB18, COA1, PDHA1, EPSTI1, CHMP1B, ASAH2B, HYAL3, PLAAT5,
MT1F, SEC16A, HLX, DEPDC1B, FOXS1, CST9, EGFLAM, ZNF12, PYCR3, C2CD5, ECI1, TSACC, SLC66A1, OARD1, IL21R, ZNF793, MYLK, MYRIP, PTGER4, MSI1, KLF7, ACSM3, NUP188, STAT6, MTRR,
CEP76, EIF4ENIF1, KLHL32, CDO1, METTL25B, MRPS18C, PIGQ, CENPH, SIDT2, ELOA, SLC39A8, B4GALT6, USP10, DAAM1, ZYG11A, BAIAP3, GRK5, TIPARP-AS1, TCF25, FZD10, ZDHHC16, C1orf53, ASXL2, SPATA2, TMEM220,
JADE2, DHX8, MUTYH, MICAL3, KCNJ8, RAB33A, POC5, ISLR, FAM53A, RUNDC3B, EPHA3, RPAIN, MAGOHB, AHCTF1, XRN1, KIF13A, NKX1-2, NCBP2, RCSD1, KAZN, TAF5L, TMEM74, POLR1H, SUOX, SELENOF,
IRAK1BP1, CDK5RAP3, ALX4, DTYMK, SUGP1, GALNT5, BOD1L1, VWA3B, LOC100287042, PTGIS, TNFAIP1, DUOXA1, ZNF653, COG1, TIMM10, CDH18, MAP1A, CD302, IFI6, MOB1B, EFCC1, PPP2R5D, E2F3, MERTK, MCM3AP,
RELL2, ATAD2B, TEX30, GUCY2D, TUBA4A, FNTA, ZNF141, RIBC2, COX11, SLC29A2, H2BC5, RASD1, PRPF38A, SPRYD4, PRH1-PRR4, PGAP1, FLOT2, SLC17A5, TLCD4-RWDD3, TRIM41, SLC25A21, TMEFF1, TTC36, CCPG1, ST6GALNAC3,
ASIC3, GPS1, MGLL, DUSP19, DOC2B, KRT19, ZDBF2, TRIP4, HEXA, ZNF620, HDLBP, PLEKHF1, RAD54L2, CC2D2A, FREM3, SNORD27, PLAC9, MTX1, UFM1, CAVIN3, APC, PLPPR5, CARD19, METTL24, GRM8,
TSG101, USF3, NDUFAF3, VMA21, PPP1R37, ERICH6, CDCA5, ZSWIM7, PCNA-AS1, LCORL, THAP6, CYB5R3, HENMT1, ZNF549, TMEM161B, SNX14, CCN4, RNGTT, BLTP3A, TROAP, RHEB, ORAI3, DPP9, AFDN-DT, ANAPC1,
MKS1, IFT88, NAT9, RNF25, KRABD3, PALS1, GADD45GIP1, PORCN, LOC654342, APOB, SUPT6H, LIN9, ABCB7, HEATR3, PPP2R2C, SAR1B, NR2C2, OBI1, ADCK1, U2SURP, FBXL20, RTL4, PCLO, SHISAL2A, ERI3,
PRSS22, ITIH5, INPP5K, RBMX, SOWAHC, PMF1, NDST4, IFI44, GTF3C2, BCL2, CFAP300, PCED1A, GNAL, KRTAP16-1, HYI, SRP68, ATG10, AKR1E2, PDP2, GLRX, CPSF2, CCNG2, PATJ, YPEL1, HES7,
KCNQ5, STX17, GOLGA1, CUTC, ZNF442, LOC148709, LPAR4, TXNRD3, NASP, NDUFA1, COLEC12, NAPEPLD, QRSL1, TMEM222, CYB5D2, ASIC1, OSGEPL1, MIR4469, MED12, GMCL1, CACNB3, GRK3, POLD3, ZNF585A, DCUN1D4,
CD58, GRN, TMEM204, CCDC169-SOHLH2, SFXN2, ANKRD33B, LYRM7, TMEM192, ARHGAP25, XRN2, RAB8B, SLC35E2A, RTL8A, TULP3, TMSB15B, ACACA, LOC392232, ZMIZ2, PGAP4, RTP4, RNF141, CES1, MIR937, EBPL, LOC375196,
ZNF460, TAF3, SELENON, OGFRL1, SPINDOC, MC4R, CTSH, LGI1, NUDT16L2P, NKAP, HERC1, ZNF248, LOC100630923, PLEKHH2, SNHG32, WDPCP, SNORD60, JAZF1, MIR4520-1, STX1B, CCDC174, BTBD7, C1orf210, CIRSR, AIFM3,
DDN, RABGAP1L, FBXO25, CPAMD8, SNX16, PYGL, TPGS2, TRIM62, LYPD6B, PRXL2A, LRRC14B, ANAPC2, NFE2L1, HAS2, MMS22L, LRIG2, HHEX, STON1, SLC36A4, PIGF, DLX3, EHD3, METTL18, PCIF1, SLA,
LRWD1, GCSH, PSMC3IP, ZNF99, RBFA, ZBTB20, ZNF257, CLIP3, ARHGEF37, ABCD2, BLOC1S1-RDH5, IL20RA, CEP68, TIMM23, DPYSL3, ENTPD6, PRR13, LOC100507091, HPDL, USP37, RBBP4, RPIA, ERI2, MIR1-1HG, CEP120,
CLASP1, TEN1-CDK3, STAG3L2, CHCHD7, TP53, ZFAND2A, HELQ, PLEKHA1, IGSF5, LOC100506207, GID8, BAG5, NUP133, NDUFB3, NABP1, STOX1, CHRNB4, SCAF11, SMIM43, SMCHD1, B3GALNT1, B3GAT1, TF, RGS19, CHEK2,
ZNF432, INHBE, RIPOR2, ASPHD1, PCP4L1, SNORA9, KDM6B, RREB1, SRSF11, ADAMTS19, RYR3, CIT, KLHL36, SRSF9, HNRNPUL2-BSCL2, TNPO1, ETFDH, TBC1D3P5, AIMP2, TAGLN3, SRSF12, DNAJC17, SOWAHA, ZNF780A, TXNDC16,
OLMALINC, IQCB1, RTL6, SMOC1, B3GALNT2, BORCS7-ASMT, TLR2, MTMR9, CNDP2, TMEM60, ZNF639, BRD9, MCIDAS, ADAMTS8, CFAP47, SLC12A8, DCAF8, VWA2, ZNF813, FZD4, E2F7, FAABTP, GALNT3, METTL2A, MYO7A,
CPNE2, TRPC4, MASTL, ASNS, ZNF501, MTPAP, TFB2M, GANAB, TMX2-CTNND1, KCNJ10, ATG2B, POGLUT3, SYDE2, LOC728323, NPR3, MOB3A, GGACT, COG7, CSTPP1, TARBP2, MRPS33, TTC13, METTL13, AKAP13, ABHD14B,
ARL2, SPTSSB, KIAA1143, SARS2, LIPT1, LAP3, ARF1, ST3GAL3, ZC3HAV1L, ASB1, STAC, BEND6, ZNF572, GTSE1, IGF1R, HIRA, KCNK13, ZNF671, INPPL1, TMTC2, EFNA5, GAB2, ESS2, LRRC55, PALM2AKAP2,
TMEM26, SELENOW, GLE1, IMPDH1, DOCK8-AS1, TMEM219, KGD4, VASH1, TLCD5, TIGD7, DDIT4, MIS18A, IFNAR2, RPS6KA6, RNF138P1, WASHC5, SPOCK3, LIMS2, MECR, FOXM1, RASSF2, ALG8, EIF4EBP1, TRAPPC5, SNORA69,
CACNA2D2, GNA14, LOC145783, ZC3HC1, AOPEP, IMMP2L, TESMIN, DHRS7B, MAPK4, RIMS1, EPHB2, FAM168A, FYCO1, DTWD1, PILRB, CDHR1, LHX4, UGDH, LVRN, AP3S2, SLC67A2, GTF2E2, GRAMD2A, LOC100133091, ZNF548,
CAMKMT, SIRAL1, CALB2, CAPRIN2, PTCD1, MIR425, OCIAD1, EDARADD, ABCG2, ME3, LRRC40, TMEM229B, SAMHD1, MIER1, EMB, NFRKB, PLPP5, PLCG1, RTL8C, NYAP1, ETAA1, APEX2, AFDN, C6orf141, ZNF92,
SMIM29, ATOSB, CYP51A1, SLC71A1, CHCT1, LOC100507557, KIF15, REXO4, MTCP1, MED14, MIR933, DISP3, DENND3, SLC2A6, MCOLN3, MCTP1, TMEM127, CFAP70, TTC23L, NAPRT, SH3PXD2A, STK32A, FFAR2, LOC283194, BBS4,
PPHLN1, UBE2D4, NPFFR2, C16orf46, INO80E, PIGV, SYT9, TIMELESS, GLI2, EMSY, ZNF287, KLF15, CDC16, OS9, TMEM175, SRGAP3, IFT172, SPATA6L, RSU1, THYN1, EOLA2, GPATCH3, POLR2K, EFNB3, SPDYA,
ATP5MC2, MET, KCNA1, ZC2HC1C, GFRA3, KY, AGA, APLF, SMC3, ORC3, RAPH1, ABT1, MPV17L2, SLIRP-OT1, LOC730101, ARL6IP4, NOL12, ZBED3, H2BC26, TOMM22, RPAP1, LOC389705, CHST15, DNAJC24, SSH2,
SRP9, NUDT17, ZCCHC17, LINC00336, ADGRG6, ZNF786, NEDD4L, R3HDM4, HS3ST1, SLC1A1, PAXIP1, ACSL3, SPARCL1, MTMR10, GGT3P, RBM7, PGM2L1, TBC1D1, C4orf46, AIG1, COCH, ZSWIM2, PPM1E, GLB1L2, SEMA5B,
ZNF14, NEK9, GIPC1, CPEB1, AGGF1, C3orf80, DPH6, TRPC5, LNP1, TMEM196, NUP42, NEO1, FRRS1, PRKCA, SNORD50A, C16orf82, AP5M1, LRRC49, CMPK2, LRRC45, F2RL3, BMP2K, RAD52, ZNF263, DXO,
KLK8, UMPS, RAET1K, AZIN1, IAH1, TSEN15, MROH8, EPHX4, MACO1, POLR2B, PGS1, TEX22, PLOD1, BLM, PCOTH, CHRNB2, NIPBL, PLXNA2, LOC728743, GEMIN2, TRHDE, CA2, ATP6V1C2, FBXO22, H2BC9,
MRPS16, C1QTNF1, FGD1, POLR3D, KLHDC8A, CROT, COPS7B, DUSP10, TRMT6, PCDHAC1, TRIM45, MRPL9, POLK, NUDT22, ADAMTS7, VEGFA, CINP, DOCK5, SHARPIN, ACP6, PGM5, PAQR5, CTTN, MECOM, GADL1,
NODAL, FABP3, CHRDL1, COL21A1, OSGEP, NDUFB5, PRMT2, USP40, IER3IP1, NALCN, TTC39B, CNTN1, RAB11FIP2, SENP7, MEX3B, EDEM2, EIF3H, ADAMTS3, VAMP4, SUPT16H, CCDC191, RTN4IP1, INO80C, HIKESHI, FAM168B,
GRAMD1B, METTL15, GORAB, ATP5MK, LINC03042, ZNF396, RANBP3L, TIGAR, FRMD5, FAM120A, MIR9-1, ZSCAN2, DHRS4L2, CPE, DYNLT3, C19orf44, MIR609, EIPR1, NECAP1, ACOT7, CIBAR1-DT, HOPX, FBXO38, PRSS12, COLCA1,
CCNL2, DNAI4, MCF2L2, UQCR10, TECR, AP3B1, RNF144A, HIGD2B, MIR330, PODN, LOC728730, KCNG3, HMMR, MRPS21, CNOT8, AGTR1, DHODH, BRMS1, TTLL7, ERMARD, CPEB3, ANKS3, RPL21P28, SNORD28, TLL1,
PRORP, FAM20A, SPTSSA, TMEM128, BBS9, FAM161B, CCZ1B, TMCO4, DEDD, LOC439994, THOC1, LRP1, ZNF385B, SNHG9, PPIL3, LOC284023, TSPYL5, ANKRD45, LYRM4, FAM91A1, PTRH1, KLK5, SMPD4, ACOT12, NEMP2,
DCUN1D2, SPAG16, DLL4, SCNN1G, CD276, ALOX12B, RALB, ZFP37, ARL2-SNX15, NMT2, FHOD1, NME9, ZNRF3, POP4, SFI1, ATRNL1, STX2, NFIC, IL13RA1, ZNF45, NUBPL, WDR83, CXCL3, IMPACT, LARP6,
PLLP, PPP2R5E, NUDT3, DTL, ECT2L, CXCL2, ALAD, LDLRAD1, FNBP4, CFAP410, JAK1, MIR423, C2CD4D, IKBKE, USO1, AHI1, SH3BGRL3, CEP57, SNX30, AGO4, SLC8B1, GPRIN3, STARD4, SCARNA17, ERVMER34-1,
LOC100289361, ARIH2OS, PLAU, UCKL1, G0S2, ATP8A1, KATNAL1, GLMN, WDR37, ZBTB24, MAPK1IP1L, ERG28, CD274, PCDH9, EMC7, TMEM258, CMAS, ARL15, SMIM26, BOC, GPR39, ATP6V0A1, UBR1, DYDC1, MIR3128,
SNX29, RETREG2, CPEB4, PNMT, FBXO5, LRSAM1, H2AC25, XRRA1, ETNK2, RARRES1, HCAR1, ITPKA, TEP1, C10orf88, ZNF596, H1-3, NDUFA2, CH25H, CNTFR, SFT2D1, SPRTN, DHRS4L1, CDKN2A, WNT4, R3HDM1,
COL4A4, RPSA, CDK2, KIAA1958, NOTO, TMEM256, PRKAG2, XKR9, CYS1, ZNF660, NMRK1, HACD4, KLC4, SYNJ1, MSRB2, SPATA20, SNORA50C, PPID, APOOL, REV1, SUSD1, SLC46A3, ARL1, DNAL1, ZRSR2,
ZNF833P, XPO5, E2F2, CENPL, CRYBB2, KIF21B, ART5, MKNK1, CHUK, EML5, AQP5, NXPE3, TPRG1L, NME5, TMEM131L, DIRAS2, DHRS12, ZNF727, GAS7, KCTD11, ZNF286B, POMZP3, HMGCR, SCG5, SESN3,
AP1B1, LIN52, PRPSAP2, LRRIQ1, CERS5, WDR25, RORA, DCAF13, CBR4, CIB2, TRIM46, ZNF773, HINT3, SRD5A1, PTCD2, SNHG4, USP28, TMBIM4, VPS13B, SH3PXD2B, PEPD, LOC100507156, MALT1, PSME1, PPP1R3G,
ESPL1, EGLN3, SORCS2, MIR135B, CCDC134, QPCTL, ZKSCAN4, PNPLA6, GPRASP1, ZNF778, MIF4GD, FOXL2NB, FNIP1, MOXD1, SLC45A3, ACO1, TMEM138, TLCD3B, C19orf48P, GIN1, CDK5R1, ATP13A2, PROSER3, SUGT1P3, ZNF613,
TUBGCP3, NTAQ1, ATP6V1B2, ARHGAP22, C1QTNF2, LOC644554, LPCAT3, CERS4, TBX6, SLC9A6, RNF103-CHMP3, PEX13, TMEM179B, PRR19, INAVA, SMC6, ANKRD27, FAM162A, PTDSS2, SIL1, RASGRP1, NFYA, IFNL1, E2F6, PRRX1,
MCUR1, ATMIN, ZNF775, PC, USP35, SREBF2, TRNT1, ABCD1, PAXBP1-AS1, ZNF365, RNLS, TRMO, NOL4, POLH, TVP23B, ELAC1, TMEM45A, LSM4, BCAP31, DENND5A, NGLY1, TMEM209, PLBD1, NEDD8, MSANTD3-TMEFF1,
SNORD61, ARID3B, IFT38, GPR153, RAMP3, TMSB10, FZD5, DAAM2, STRIP2, ITGA1, MAGI3, ZNF32, RAB3D, IP6K1, CD8A, ZFYVE26, FBLIM1, GPR63, PDE4DIP, ZDHHC4, LIG1, CCDC110, SMC1A, SGCD, ECD,
MAF, FDXR, FBLN7, STC1, DHX35, KIAA0513, NSMF, TMEM80, NFKBIB, NUDT11, BATF3, CD96, PAMR1, CCDC15, ZBTB25, CAP2, TMX2, PTGER3, SUCO, INTS6, CMC1, GADD45G, SPRYD7, CDK7, SYTL2,
MARK2, IMPDH2, RBPMS2, S1PR3, PEBP4, CACNA1G, AARD, ARHGAP18, EFHD1, URB1-DT, VSIG10, AGBL3, POLR2J3, ZNF37A, NUP107, FGFR1OP2, ICA1L, LINC00240, NAIF1, UBFD1, SAMD12, OLFML2A, MARCHF9, SETDB2, C5orf52,
RAD51, TMEM177, ETV5, SNRPE, COX18, SLC6A20, AKR7A3, OSCP1, TDP1, SESN1, P4HTM, ERP29, IWS1, INSYN2A, HTR1B, ZNF41, CYB5A, IRF8, MAP4K3, ANKRD20A11P, MIR3655, MMP25, ZFHX3, RHNO1, KIF2A,
SRP19, LGALSL, CREG2, H3C7, LOC90834, LRIF1, SIRT5, SLC25A29, P3H4, COL22A1, PHTF1, LOC100133461, PPFIA2, PRELP, MSRA, SMIM7, ZNF395, ZMAT5, NSMCE3, LIX1, PPTC7, PDCD2, BST2, DAPK2, SYDE1,
ARMC7, ADPRM, PHOSPHO2, ZNF605, SPIN3, SEPTIN3, C14orf119, SWAP70, ZFP91, ZNF77, TRIM7, PEX26, KIF23, MRPS17, XRCC4, SLC25A40, CFAP46, ZC3H7A, DHX29, DGCR6, SMC2, MIR4651, CCDC169, CCDC138, MAP3K9,
MUS81, CDH7, BMP15, CYRIB, ING5, CGN, METAP1D, RSPH1, DPP4, CCDC185, LENG1, IST1, KANSL2, SOX7, GPR19, LINC00471, LOC100130950, DTWD2, FEZ1, ATRAID, RALGAPB, PIANP, COL24A1, DSEL, ACTR10,
LPGAT1, CFAP119, DPM3, ACSS1, FAM149A, CCDC171, RECQL, OSBPL6, CEBPZ, ANOS1, NIPSNAP2, EML6, COPZ1, ANKZF1, IFT57, RTKN2, ADGRV1, RASGEF1B, NUP93, PYCR2, MIF, VMA12, EYA3, UTP3, MED19,
OR2L13, ITM2C, UFL1, MYO1E, SLC49A4, LOC100126784, LRRC10B, UCHL5, POM121L2, ADGRL1, MDM2, SMYD3, CEP250, PHOSPHO2-KLHL23, ILDR1, TMEM237, H4C11, HMGN2, CRLS1, MRPS15, CENPA, BSN-DT, PPCS, FIG4, PEG10,
SNRPA, DPY19L4, QRFPR, TRABD2A, TUBA1B, NXT1, LRAT, LOC100270746, SERGEF, FYB2, ZNF43, AASDH, RABL2B, SGO1, FMO5, ZNF226, IL1RAPL2, ST20, AMN1, DCHS2, MRPS9, SLC39A1, TAF12, SCO1, FANCI,
ITGA11, TIMM8B, MCCC2, TSGA10, BCLAF1, GTF2E1, GLYR1, TMEM154, CHAC2, TYW3, KCTD18, PRSS3, TAF13, SUGT1P1, LPAR2, GSTM2, HSD52, ATG4A, MXD1, PGK1, CTF1, ZNF223, YEATS4, LOC100505666, PMS1,
TAOK1, HEATR5B, CAND2, SPIN2B, PHTF2, DCAF17, TIAM1, ARVCF, PREPL, SLC1A3, MIR1469, SFXN4, PPP3R1, GUCY1A1, JMJD7-PLA2G4B, MRPL47, MRNIP, GPHN, DBNDD2, SURF2, UFC1, KIF11, MAD2L2, OBSL1, RNPC3,
SYT3, ATIC, SCN5A, PUS10, ANKRD10, RXFP1, SCAMP2, IL10RB, UQCRQ, CRTAC1, PLAGL1, BMPER, DENND4A, TMEM25, USP2, PPM1G, TRIM2, CBX6, ADCY2, ZNF221, OCEL1, POLB, CCDC112, GNG11, TMEM255B,
UQCC3, STK11IP, SLC25A32, BSN, DNAJC21, MIPOL1, DBF4B, SPTY2D1, RNF26, FHL3, SLC22A15, LEPR, ZNF525, KHDRBS3, TMEM245, CACNA2D3, PPP3CA, CCDC51, IDH3A, ZFP1, ZNF134, FGGY, ZNF169, FBN2, COA6,
PPP1R14C, S100PBP, MRPL15, CDC42SE2, ETFB, SGK3, MPLKIP, ERO1A, CIMIP6, POP1, SPATA7, RPL21, ZNF22, ATP6AP1, PKN3, IRAK2, ZNF22-AS1, GPATCH11, ALDH1A2, ATG4C, CCDC127, MMAB, FAM171A2, TMEM160, PSMA5,
RAP2A, ADAMTS1, CACFD1, PRELID3A, MCM6, CCDC39, SPINK2, MEGF11, NSUN2, FZD3, ADD1, PTGDS, ZNF256, MAFG-AS1, LOC285768, EPB41L4B, H2BC21, DUS4L, DNAAF10, KLHL3, NT5M, BRINP3, SLC13A2, PHF24, CPNE5,
SPIRE1, HNRNPA2B1, EIF2B1, NETO2, TOMM6, MYRF, NBR1, RNU11, BCAS3, CDKAL1, PDE3A, TLL2, C2CD2, MIR4479, KDF1, DUSP22, ZNF844, MSH2, SEC22C, MOAP1, PDXDC2P-NPIPB14P, PRDM10, IFNLR1, SNORD54, MYCNOS,
NIPSNAP3B, ZRANB3, CITED4, HNRNPDL, MAT1A, ZNF512, GRP, IFT70B, AMZ2, ULK3, MXRA8, SCARA5, SLC16A5, TMEM38B, CCNK, UBE2W, CDH24, GPR75, FLJ30679, HPS3, SREK1IP1, C2orf76, MPP1, HEBP2, SLC31A2,
TSR3, ACOX1, RPS13, TMEM59L, ROPN1L, CCNJL, ALKBH6, ERAP2, MIR4754, MRPL14, SPTLC1, YARS1, SFR1, MIR326, DPY19L2P4, PRPS1, ANKS6, LRRC3B, ATP1B2, SMOC2, ZNF345, EXO5, GALP, COPE, VTI1A,
RNF113A, MIR203A, PTBP3, OTUB2, DHX30, LOC100507373, GPN1, GPR83, CYP4V2, CKLF, ARPC1B, TNK2, POR, KPNA5, RAB20, ZNF709, CCT6A2P, TPST2, RPS21, HMG20B, PRR18, LRRC27, PHKA2, THNSL2, CFAP43,
SLC35B1, PIR, BEAN1, GSTCD, CLXN, ZNF559-ZNF177, PPP1R3D, EFR3B, NOL6, ERCC4, SDHAP2, GPC4, ACY3, ASCC1, MAPKAPK5, MED12L, CYFIP2, CHST2, RCOR3, MIR20A, KRIT1, SLCO4C1, HLTF, ZBTB42, MARCHF5,
MVD, MCFD2, ZMYND15, SGCE, WASL, TANGO6, GALNTL6, MIRLET7I, MSANTD3, GMPPA, TMEM42, TMEM216, MOSPD2, SETD7, SMURF1, AGO1, PARD6B, RSF1, ZNF473CR, KREMEN1, SLC47A1, NHSL3, ELMOD3, MBTD1, L2HGDH,
LOC100505622, DNMT3B, LRRC8D, CLN8, SOX9, COPG2, SACM1L, IRAK4, YIF1B, SLC6A15, BRD7, SNRNP35, CASP8, CEBPG, ATM, DIXDC1, EIF3J, MAPKAPK5-AS1, ULBP2, RHOT2, KBTBD4, ANO5, PPP1R1B, TMEM35B, PRTG,
CCDC136, PPIL2, ZNF143, RECQL5, RNASET2, HDAC9, IFIT2, ZSCAN21, BTBD8, CHFR, HMBS, SERPINB13, GLI4, GRIP1, SQLE, LIPG, AUNIP, RPS5, CNOT11, DOLK, ATP5PF, DCPH1, EIF3E, TLR5, RBM12B-AS1,
LOC401052, LUZP1, H4C1, JPH1, ELP5, PANX1, TUT4, ECM2, TTK, VRK3, MRPL30, CCNB2, KIAA0586, ZNF227, CHAF1B, SSNA1, TAF4B, PTPRD, STXBP6, RAPGEF5, OAF, LPCAT1, ABCE1, SYMPK, AP4S1,
SPC24, ABL1, ZNF154, ADAMTS16, SCN4B, BAIAP2, LOC100128398, LOC100288069, POPDC1, MIGA1, LOC440700, RPP25, RANBP6, RPL27A, SLC38A10, APBB1, GAK, JMJD7, RTRAF, GFER, SLC25A42, TSPAN2, AQP11
